# diterpenoid metabolic process

Organism: Homo sapiens
Source: Gene Ontology annotations
Aspect: biological process
Evidence codes: IEA electronic annotation

The chemical reactions and pathways involving diterpenoid compounds, terpenoids with four isoprene units.

Genes annotated directly (1):
- SRD5A1 (steroid 5 alpha-reductase 1): involved in, IEA

Further genes annotated to more specific terms (93):
- UGT1A9 (UDP glucuronosyltransferase family 1 member A9)
- CYP3A7 (cytochrome P450 family 3 subfamily A member 7)
- ADH6 (alcohol dehydrogenase 6 (class V))
- RBP1 (retinol binding protein 1)
- DHRS7 (dehydrogenase/reductase 7)
- RARRES2 (retinoic acid receptor responder 2)
- RDH12 (retinol dehydrogenase 12)
- PLB1 (phospholipase B1)
- CES1 (carboxylesterase 1)
- RDH10 (retinol dehydrogenase 10)
- CYP1B1 (cytochrome P450 family 1 subfamily B member 1)
- MOGAT3 (monoacylglycerol O-acyltransferase 3)
- AOX1 (aldehyde oxidase 1)
- ABCA4 (ATP binding cassette subfamily A member 4)
- LDLR (low density lipoprotein receptor)
- RETSAT (retinol saturase)
- LRP1 (LDL receptor related protein 1)
- UGT1A1 (UDP glucuronosyltransferase family 1 member A1)
- RDH5 (retinol dehydrogenase 5)
- ADH1B (alcohol dehydrogenase 1B (class I), beta polypeptide)
- CYP26B1 (cytochrome P450 family 26 subfamily B member 1)
- AWAT2 (acyl-CoA wax alcohol acyltransferase 2)
- HSD17B6 (hydroxysteroid 17-beta dehydrogenase 6)
- CYP2C8 (cytochrome P450 family 2 subfamily C member 8)
- DHRS4L2 (dehydrogenase/reductase 4 like 2)
- DHRS9 (dehydrogenase/reductase 9)
- PECR (peroxisomal trans-2-enoyl-CoA reductase)
- LPL (lipoprotein lipase)
- CYP2C18 (cytochrome P450 family 2 subfamily C member 18)
- RLBP1 (retinaldehyde binding protein 1)
- ALDH1A1 (aldehyde dehydrogenase 1 family member A1)
- UGT1A7 (UDP glucuronosyltransferase family 1 member A7)
- CYP2S1 (cytochrome P450 family 2 subfamily S member 1)
- RDH8 (retinol dehydrogenase 8)
- PNLIP (pancreatic lipase)
- LRP2 (LDL receptor related protein 2)
- RPE65 (retinoid isomerohydrolase RPE65)
- RDH14 (retinol dehydrogenase 14)
- CYP3A4 (cytochrome P450 family 3 subfamily A member 4)
- CYP1A1 (cytochrome P450 family 1 subfamily A member 1)
- AKR1C1 (aldo-keto reductase family 1 member C1)
- DGAT2 (diacylglycerol O-acyltransferase 2)
- CYP2D6 (cytochrome P450 family 2 subfamily D member 6 (gene/pseudogene))
- LRP8 (LDL receptor related protein 8)
- ALDH1A2 (aldehyde dehydrogenase 1 family member A2)
- DGAT1 (diacylglycerol O-acyltransferase 1)
- AKR1C4 (aldo-keto reductase family 1 member C4)
- ADH1C (alcohol dehydrogenase 1C (class I), gamma polypeptide)
- CES2 (carboxylesterase 2)
- BCO1 (beta-carotene oxygenase 1)
- ADH7 (alcohol dehydrogenase 7 (class IV), mu or sigma polypeptide)
- AKR1C3 (aldo-keto reductase family 1 member C3)
- AKR1B1 (aldo-keto reductase family 1 member B)
- CYP27C1 (cytochrome P450 family 27 subfamily C member 1)
- DHRS3 (dehydrogenase/reductase 3)
- APOM (apolipoprotein M)
- SDR9C7 (short chain dehydrogenase/reductase family 9C member 7)
- PNPLA2 (patatin like domain 2, triacylglycerol lipase)
- CYP4V2 (cytochrome P450 family 4 subfamily V member 2)
- LRAT (lecithin retinol acyltransferase)
- CYP3A5 (cytochrome P450 family 3 subfamily A member 5)
- RDH13 (retinol dehydrogenase 13)
- APOE (apolipoprotein E)
- PNPLA4 (patatin like domain 4, phospholipase and triacylglycerol lipase)
- RDH16 (retinol dehydrogenase 16)
- ADH1A (alcohol dehydrogenase 1A (class I), alpha polypeptide)
- TTR (transthyretin)
- SDR16C5 (short chain dehydrogenase/reductase family 16C member 5)
- LIPE (lipase E, hormone sensitive type)
- RDH11 (retinol dehydrogenase 11)
- SCPEP1 (serine carboxypeptidase 1)
- RGR (retinal G protein coupled receptor)
- UGT1A3 (UDP glucuronosyltransferase family 1 member A3)
- CYP2W1 (cytochrome P450 family 2 subfamily W member 1)
- CEL (carboxyl ester lipase)
- DHRS4L1 (dehydrogenase/reductase 4 like 1 (pseudogene))
- ADH4 (alcohol dehydrogenase 4 (class II), pi polypeptide)
- RBP2 (retinol binding protein 2)
- ALDH8A1 (aldehyde dehydrogenase 8 family member A1)
- AKR1B15 (aldo-keto reductase family 1 member B15)
- CES1P1 (carboxylesterase 1 pseudogene 1)
- AKR1B10 (aldo-keto reductase family 1 member B10)
- RBP4 (retinol binding protein 4)
- CLPS (colipase)
- ALDH3A2 (aldehyde dehydrogenase 3 family member A2)
- CYP1A2 (cytochrome P450 family 1 subfamily A member 2)
- CYP26C1 (cytochrome P450 family 26 subfamily C member 1)
- DHRS4 (dehydrogenase/reductase 4)
- UGT1A8 (UDP glucuronosyltransferase family 1 member A8)
- ALDH1A3 (aldehyde dehydrogenase 1 family member A3)
- RBP3 (retinol binding protein 3)
- CYP26A1 (cytochrome P450 family 26 subfamily A member 1)
- BCO2 (beta-carotene oxygenase 2)

Identifier: GO:0016101
Synonyms: diterpenoid metabolism
Parent terms: is a terpenoid metabolic process
Child terms with annotated genes: retinoid metabolic process (91); diterpenoid biosynthetic process (9); diterpenoid catabolic process (4); phytol metabolic process (2)
